# PMC5955400-oncotarget-09-23237.nxml--Up-regulated Genes

Organism: Homo sapiens
Source: Enrichr library Rummagene signatures
Set type: gene sets mined from supplementary tables of open-access papers
Resource: https://rummagene.com/

Labelled up (18):
- ARG1 (arginase 1)
- CPXM2 (carboxypeptidase X, M14 family member 2)
- DAPP1 (dual adaptor of phosphotyrosine and 3-phosphoinositides 1)
- DPPA5 (developmental pluripotency associated 5)
- EDA2R (ectodysplasin A2 receptor)
- GUCY1B1 (guanylate cyclase 1 soluble subunit beta 1)
- HOATZ (HOATZ cilia and flagella associated protein)
- HSD11B1 (hydroxysteroid 11-beta dehydrogenase 1)
- IRF7 (interferon regulatory factor 7)
- LBP (lipopolysaccharide binding protein)
- LRCH1 (leucine rich repeats and calponin homology domain containing 1)
- MYD88 (MYD88 innate immune signal transduction adaptor)
- NOXRED1 (NADP dependent oxidoreductase domain containing 1)
- PPARG (peroxisome proliferator activated receptor gamma)
- RHBG (Rh family B glycoprotein)
- SIRPD (signal regulatory protein delta)
- SLC40A1 (solute carrier family 40 member 1)
- WFDC1 (WAP four-disulfide core domain 1)

Study: PMC5955400
